Organism: Rattus norvegicus
Source: miEAA, GO Annotations indirect mature

microRNAs (6):
- rno-miR-30b-5p
- rno-miR-30a-5p
- rno-miR-30e-5p
- rno-miR-181a-5p
- rno-miR-30c-5p
- rno-miR-34a-5p

microRNA set: positive regulation of mitochondrial membrane permeability (GO:0035794)
